Organism: Homo sapiens
Source: Harmonizome dataset TargetScan Predicted Nonconserved microRNA Targets
Set type: microRNA
Association: target gene-microRNA associations predicted using nonconserved miRNA seed sequences
Measurement: association by computational motif search

Genes (263):
GPLD1, TECRL, NFKBIZ, HSD17B13, ABHD17C, DNAAF2, SP3, DNAJA3, TRPV2, MCM9, MSRB2, GLYATL3, CLEC7A, FBXW2, INPP4A, COBLL1, FAM149B1, NAV3, IGFL2, BORCS7, RAB1A, MED7, VPS13B, SLCO1A2, PSMC2,
GBX2, OPN3, TMED4, PIKFYVE, SMC5, REEP1, STOM, CCDC82, HNF4G, VASH2, G2E3, RAPGEF4, RNF138, EPYC, GALNT3, RANBP3L, PPP1R12A, ZC3H13, CTNNA2, COL4A1, IRF9, DCN, RWDD2A, ATG10, KCNQ5,
PCDH11X, CYTH3, GPR18, EFEMP1, SYNJ2BP-COX16, GSTO1, CWC27, TMEM43, PLEKHA5, TRIM23, STXBP4, SNX16, NHLRC3, RNF13, SGO1, COX16, TMA7, TFB1M, PERP, TOPAZ1, DNAI4, MSANTD3-TMEFF1, PDLIM3, COLEC10, VPS35L,
FMN2, SNTN, NECAB1, CAMK2N1, ISCA1, CD2AP, LYZ, ENTPD7, OAZ2, MAN2A1, UHRF2, PLAU, TMEFF1, POU5F1B, ZSCAN4, ATP7A, MFAP3, NUMB, DNAH8, SCGB1D4, PCDH7, AGL, SDHAF3, CSNK1A1L, ZNF678,
STK17A, MSL2, IGF2BP3, TTLL2, ZNF146, PKIB, LPL, GMPR2, DCTN5, RUNX1, ADAM9, PGM1, PMS2, DEFB118, ECM2, CARD14, CHRM2, TFPI, ASB5, PTGES3, RAB4A, RAB39B, ING3, TM4SF1, GNPAT,
KDM8, ETNK1, KLHL13, DZIP1, RBM19, OLFM1, ASPH, PCDHA1, INTS14, RHOH, FBXL5, CXCL5, PPP2R5C, CENPP, TEX12, RAB6C, FCRL4, RTL3, NPTXR, AKAP12, DOCK1, PCDH15, TANGO6, ARHGAP5, SLCO1B1,
KIDINS220, GPBP1, BNC2, SUPT20H, RFC3, MRTFB, SPATA6, SPATA31D4, KCNH8, DISC1, EPB41L4A, EPG5, DCUN1D3, RCHY1, FAM135A, CFAP65, PKD1L1-AS1, USP42, ACER3, BZW1, NDFIP2, LYN, TIPARP, FYRD1, CD93,
ZNF184, PGGT1B, TMEM221, MRRF, WDR20, CDS2, USO1, ENOSF1, NUDT5, FN1, TNFSF4, FNIP1, LINC01565, GPRIN3, MBNL3, STOX2, LRRC58, CD1C, CNGB3, LBR, POFUT1, MUC7, HAUS6, EXTL2, VMA21,
DMAC1, CXCL6, MISO1, ERO1A, FAM170B, KGD4, MIER1, ABRAXAS1, NIN, GUF1, TMX2, TLK1, CA3, ANKRD40, MTMR11, CRISP3, PRKG1, SERP2, SNX10, PLAC8, SYNPO2, MTBP, KCNH2, TIGD6, IDE,
HOXA13, HTATIP2, SPATA18, PDK4, NDUFA12, SMCO3, HOOK1, WWP2, PABIR3, RPAP3, RRM2, SPTAN1, BBOF1, ASAP3, ZNF638, ZNF311, TGFBR2, MMUT, GGA3, PLEKHS1, ZNF302, TBCB, POLD4, LPP, CPNE3,
DEGS1, ZNF92, COL6A6, MGARP, SCYL3, ZC3H7A, ECI2, WWC2, DGKE, CLEC17A, TM4SF18, ZNF124, TPM1

Gene list: hsa-miR-3606
Link: http://www.targetscan.org/cgi-bin/targetscan/vert_70/targetscan.cgi?mirg=hsa-miR-3606
